# chromosome condensation

Organism: Caenorhabditis elegans
Source: Gene Ontology annotations
Aspect: biological process
Evidence codes: IBA biological aspect of ancestor; IEA electronic annotation; IMP mutant phenotype

The progressive compaction of dispersed interphase chromatin into threadlike chromosomes prior to mitotic or meiotic nuclear division, or during apoptosis, in eukaryotic cells.

Genes annotated directly (5):
- kle-2 (Condensin-2 complex subunit kle-2): involved in, IEA
- bir-1 (Chromosomal passenger complex protein bir-1): involved in, IMP PMID:10983970
- air-2 (Aurora/IPL1-related protein kinase 2): involved in, IMP PMID:10983970
- rsf-1 (Ras association domain-containing protein 1 homolog): involved in, IMP PMID:23103556
- dpy-28 (Condensin complex subunit 1): involved in, IEA

Genes annotated directly: involved in, IBA (8):
- hil-3 (Histone H1.3)
- hil-4 (Histone H1.4)
- set-1 (Histone-lysine N-methyltransferase set-1;SET domain-containing protein)
- his-24 (Histone 24)
- hil-6 (Putative histone H1.6)
- hil-2 (Histone H1.2)
- hil-1 (Histone H1.X)
- hil-5 (Histone H1.5)

Further genes annotated to more specific terms (13):
- smc-4 (Structural maintenance of chromosomes protein 4)
- dpy-27 (Chromosome condensation protein dpy-27)
- nmad-1 (DNA N6-methyl adenine demethylase)
- rad-51 (DNA repair protein RAD51 homolog)
- ccep-290 (uncharacterized protein)
- capg-1 (Condensin complex subunit capg-1)
- npp-13 (Nuclear pore protein)
- npp-10 (Nuclear pore complex protein Nup98)
- cdl-1 (Histone RNA hairpin-binding protein)
- klp-19 (Kinesin-like protein klp-19)
- npp-20 (Protein SEC13 homolog)
- mix-1 (Mitotic chromosome and X-chromosome-associated protein mix-1)
- hcp-6 (Condensin-2 complex subunit hcp-6)

Identifier: GO:0030261
Synonyms: eukaryotic chromosome condensation; nuclear chromosome condensation
Parent terms: is a chromosome organization
Child terms with annotated genes: mitotic chromosome condensation (11); meiotic chromosome condensation (6)
